Disease: spinocerebellar ataxia 14
Species: Homo sapiens
Database: Rat Genome Database disease ontology annotations
Description: An autosomal dominant cerebellar ataxia that is characterized by progressive ataxia, dysarthria and dysphagia, has material basis in mutation in the PRKCG gene.
Identifier: DOID:0050964
Synonyms: PRKCG-related condition; PRKCG-RELATED DISORDERS; SCA14; spinocerebellar ataxia type 14
Parent terms: is a autosomal dominant cerebellar ataxia
Evidence codes: EXP inferred from experiment; IAGP association of genotype and phenotype; ISS sequence or structural similarity

Genes annotated directly (1):
- PRKCG (protein kinase C gamma): EXP from CTD; IAGP from ClinVar; IAGP from OMIM; 13 more
